Gene set: abnormal long bone hypertrophic chondrocyte zone
Species: Mus musculus (genes given as human orthologs)
Database: Harmonizome dataset MPO Gene-Phenotype Associations
Description: anomaly of the layer of the epiphyseal plate of a long bone where chondrocytes mature and enlarge (Mammalian Phenotype Ontology, MP_0000165)
Link: http://www.informatics.jax.org/searches/Phat.cgi?id=MP:0000165
Set type: phenotype
Association: gene-phenotype associations from phenotyping studies of knockout mice
Measurement: association by various assays depending on phenotype

Genes (86):
- ACP5 (acid phosphatase 5, tartrate resistant)
- CASR (calcium sensing receptor)
- CAV1 (caveolin 1)
- CCN2 (cellular communication network factor 2)
- CHST11 (carbohydrate sulfotransferase 11)
- CHSY1 (chondroitin sulfate synthase 1)
- COL10A1 (collagen type X alpha 1 chain)
- COL2A1 (collagen type II alpha 1 chain)
- CREB3L2 (cAMP responsive element binding protein 3 like 2)
- CSF1 (colony stimulating factor 1)
- CSF1R (colony stimulating factor 1 receptor)
- CSGALNACT1 (chondroitin sulfate N-acetylgalactosaminyltransferase 1)
- DMP1 (dentin matrix acidic phosphoprotein 1)
- DUSP6 (dual specificity phosphatase 6)
- DYM (dymeclin)
- EGR2 (early growth response 2)
- EVC (EvC ciliary complex subunit 1)
- EVC2 (EvC ciliary complex subunit 2)
- FGF18 (fibroblast growth factor 18)
- FGF21 (fibroblast growth factor 21)
- FGF23 (fibroblast growth factor 23)
- FGFR2 (fibroblast growth factor receptor 2)
- FGFR3 (fibroblast growth factor receptor 3)
- FOS (Fos proto-oncogene, AP-1 transcription factor subunit)
- FOSL2 (FOS like 2, AP-1 transcription factor subunit)
- GALNS (galactosamine (N-acetyl)-6-sulfatase)
- GGT1 (gamma-glutamyltransferase 1)
- GHR (growth hormone receptor)
- HAPLN1 (hyaluronan and proteoglycan link protein 1)
- HDAC4 (histone deacetylase 4)
- HSPG2 (heparan sulfate proteoglycan 2)
- IDUA (alpha-L-iduronidase)
- IFT80 (intraflagellar transport 80)
- IGF1 (insulin like growth factor 1)
- IHH (Indian hedgehog signaling molecule)
- IRS1 (insulin receptor substrate 1)
- ITGA10 (integrin subunit alpha 10)
- KAT6B (lysine acetyltransferase 6B)
- LEP (leptin)
- LGALS3 (galectin 3)
- LTBP3 (latent transforming growth factor beta binding protein 3)
- MATN3 (matrilin 3)
- MEX3C (mex-3 RNA binding family member C)
- MGP (matrix Gla protein)
- MIR140 (microRNA 140)
- MITF (melanocyte inducing transcription factor)
- MMP13 (matrix metallopeptidase 13)
- MMP14 (matrix metallopeptidase 14)
- MMP9 (matrix metallopeptidase 9)
- MSX2 (msh homeobox 2)
- NCDN (neurochondrin)
- NFIX (nuclear factor I X)
- NLRP3 (NLR family pyrin domain containing 3)
- NPPC (natriuretic peptide C)
- NPR2 (natriuretic peptide receptor 2)
- PAPSS2 (3'-phosphoadenosine 5'-phosphosulfate synthase 2)
- PHEX (phosphate regulating endopeptidase X-linked)
- PITX1 (paired like homeodomain 1)
- PKD1 (polycystin 1, transient receptor potential channel interacting)
- PKDCC (protein kinase domain containing, cytoplasmic)
- PRKCD (protein kinase C delta)
- PRKG2 (protein kinase cGMP-dependent 2)
- PRRX1 (paired related homeobox 1)
- PTH (parathyroid hormone)
- PTH1R (parathyroid hormone 1 receptor)
- PTHLH (parathyroid hormone like hormone)
- RGS10 (regulator of G protein signaling 10)
- ROR2 (ROR family WNT receptor 2)
- RUNX2 (RUNX family transcription factor 2)
- SIK3 (SIK family kinase 3)
- SLC26A2 (solute carrier family 26 member 2)
- SLC39A13 (solute carrier family 39 member 13)
- SMAD3 (SMAD family member 3)
- SMARCAL1 (SNF2 related chromatin remodeling annealing helicase 1)
- SMPD3 (sphingomyelin phosphodiesterase 3)
- SNAP25 (synaptosome associated protein 25)
- SOX9 (SRY-box transcription factor 9)
- SPRED2 (sprouty related EVH1 domain containing 2)
- TCIRG1 (T cell immune regulator 1, ATPase H+ transporting V0 subunit a3)
- THRA (thyroid hormone receptor alpha)
- THRB (thyroid hormone receptor beta)
- TNFRSF11A (TNF receptor superfamily member 11a)
- TNFSF11 (TNF superfamily member 11)
- TWSG1 (twisted gastrulation BMP signaling modulator 1)
- VDR (vitamin D receptor)
- XYLT1 (xylosyltransferase 1)
